GO term: mitochondrial tRNA processing
Species: Rattus norvegicus
Database: Gene Ontology annotations
Description: The process in which a pre-tRNA molecule is converted to a mature tRNA, ready for addition of an aminoacyl group, in the mitochondrion.
Identifier: GO:0090646
Parent terms: is a mitochondrial RNA metabolic process; is a mitochondrial RNA processing; is a tRNA processing
Child terms with annotated genes: mitochondrial tRNA modification (11); mitochondrial tRNA 5'-end processing (3); mitochondrial tRNA 3'-end processing (5)
Aspect: biological process
Evidence codes: IEA electronic annotation; ISO sequence orthology; ISS sequence or structural similarity

Genes annotated directly (1):
- Trmt10c (tRNA methyltransferase 10C, mitochondrial RNase P subunit): involved in, ISS; IEA; ISO

Further genes annotated to more specific terms (14):
- Cdk5rap1 (CDK5RAP1 mitochondrial tRNA methylthiotransferase)
- Elac2 (elaC ribonuclease Z 2)
- Gtpbp3 (GTP binding protein 3)
- Hsd17b10 (hydroxysteroid (17-beta) dehydrogenase 10)
- LOC100911093 (CCA tRNA nucleotidyltransferase 1, mitochondrial-like)
- Mettl8 (methyltransferase 8, tRNA N3-cytidine)
- Mto1 (mitochondrial tRNA translation optimization 1)
- Prorp (protein only RNase P catalytic subunit)
- Rpusd4 (RNA pseudouridine synthase D4)
- Trit1 (tRNA isopentenyltransferase 1)
- Trmt5 (tRNA methyltransferase 5)
- Trmu (tRNA mitochondrial 2-thiouridylase)
- Trnt1 (tRNA nucleotidyl transferase 1)
- Trub2 (TruB pseudouridine synthase family member 2)
